GO term: thiosulfate-cyanide sulfurtransferase activity
Species: Gallus gallus
Database: Gene Ontology annotations
Description: Catalysis of the reaction: thiosulfate + hydrogen cyanide = thiocyanate + sulfite + 2 H+.
Identifier: GO:0004792
Parent terms: is a sulfurtransferase activity
Aspect: molecular function
Evidence codes: IBA biological aspect of ancestor; IEA electronic annotation; ISS sequence or structural similarity

Genes annotated directly (3):
- TST (thiosulfate sulfurtransferase): enables, IEA; ISS
- MOCS3 (molybdenum cofactor synthesis 3): enables, IBA
- MPST (mercaptopyruvate sulfurtransferase): enables, IEA
